trigeminal ganglion development
Rattus norvegicus, Gene Ontology annotations

The process whose specific outcome is the progression of a trigeminal ganglion over time, from its formation to the mature structure.

Identifier: GO:0061551
Parent terms: is a cranial ganglion development
Aspect: biological process
Evidence codes: IEA electronic annotation; ISO sequence orthology

Genes annotated directly (5):
- Nrp1 (neuropilin 1): involved in, IEA; ISO
- Nrp2 (neuropilin 2): involved in, ISO
- Sema3a (semaphorin 3A): involved in, ISO
- Six1 (SIX homeobox 1): involved in, IEA; ISO
- Six4 (SIX homeobox 4): involved in, ISO
